Organism: Homo sapiens
Source: Harmonizome dataset PFOCR Pathway Figure Associations 2024
Set type: pathway
Association: protein-pathway associations extracted from figures in published literature
Measurement: association by literature curation

Genes (9):
DMP1 BMI1 MYC TBX3 CCND1 CDK4 TBX2 JUNB MDM2

Gene list: PMC2077852__F3
Dmp1 links the Rb and p53 pathways (Pathway Figure Optical Character Recognition, )
Study: PMC2077852
Link: https://pfocr.wikipathways.org/figures/PMC2077852__F3.html
